Organism: Mus musculus
Source: MSigDB 2026.2.Mm, Mammalian Phenotype Ontology

Members (87):
Actl7b, Agbl5, Agfg1, Akap4, Arl2bp, Armc12, AU040320, Bcorl1, Bmi1, Ccdc159, Ccdc183, Ccdc188, Ccdc38, Ccnyl1, Cep78, Cfap119, Cfap44, Cfap52, Cfap65, Cfap69, Cfap91, Cnot7, Cox7b2, Ct55, Ddhd1,
Dlec1, Dnah10, Dnah2, Dnah8, Dpy19l2, Drc7, Fam50b, Fbxo24, Galnt3, Gk2, Golga2, Gopc, Gpx4, Guf1, Gykl1, Henmt1, Ica1l, Katnal2, Lancl1, Lrp8, Lrrc46, Mff, Mfsd14a, Misfa, Mns1,
Morn2, Ncoa5, Nectin2, Nsun7, Odf1, Osbp2, Pfn3, Pfn4, Pick1, Pla2g3, Pmfbp1, Ppp1cc, Prss50, Prss55, Rpl39l, Rsph6a, Rxrb, Sec23ip, Selenop, Septin4, Slc26a8, Slc9a8, Slirp, Smap2, Spata6,
Spef2, Spem2, Taldo1, Tbc1d21, Tex44, Tmf1, Tmprss12, Tsks, Tysnd1, Vdac3, Vps13a, Zfy2

Gene list: MP_ABNORMAL_SPERM_MITOCHONDRIAL_SHEATH_MORPHOLOGY
any structural anomaly or impairment of the tightly packed helical sheath of ATP-producing mitochondria restricted to the midpiece of the sperm flagellum
Exact source: MP:0009832
